# immune system phenotype

Organism: Mus musculus
Source: Mouse Genome Informatics, Mammalian Phenotype annotations of single-gene genotypes
Further genes annotated only to more specific terms: 4723

the observable morphological and physiological characteristics of the mammalian system that protects the body from foreign substances, cells, and tissues by producing the immune response and that includes especially the thymus, spleen, lymphoid tissue, lymphocytes including the B cells and T cells, and antibodies that are manifested through development and lifespan

Genes whose perturbation gives this phenotype (17):
- Parp1 (poly (ADP-ribose) polymerase family, member 1): Parp1<tm1b(EUCOMM)Hmgu>/Parp1<tm1b(EUCOMM)Hmgu>
- Cchcr1 (coiled-coil alpha-helical rod protein 1): Cchcr1<em1Aoka>/Cchcr1<+> PMID:32580135
- Ppp1r18 (protein phosphatase 1, regulatory subunit 18): Ppp1r18<em3Mgin>/Ppp1r18<em3Mgin> PMID:35766979
- Nub1 (negative regulator of ubiquitin-like proteins 1): Nub1<tm1b(EUCOMM)Hmgu>/Nub1<tm1b(EUCOMM)Hmgu>
- Lrrc8d (leucine rich repeat containing 8D): Lrrc8d<em1Bcgen>/Lrrc8d<em1Bcgen> PMID:32277911
- Ube3c (ubiquitin protein ligase E3C): Ube3c<tm1b(EUCOMM)Hmgu>/Ube3c<tm1b(EUCOMM)Hmgu>
- Socs4 (suppressor of cytokine signaling 4): Socs4<m1Nch>/Socs4<m1Nch> PMID:24809749
- Abcg8 (ATP binding cassette subfamily G member 8): Abcg8<tm1b(KOMP)Wtsi>/Abcg8<tm1b(KOMP)Wtsi>
- Cpm (carboxypeptidase M): Cpm<em1(IMPC)Ccpcz>/Cpm<em1(IMPC)Ccpcz>
- Bach2 (BTB and CNC homology, basic leucine zipper transcription factor 2): Bach2<tm1b(EUCOMM)Wtsi>/Bach2<tm1b(EUCOMM)Wtsi>
- Tmprss6 (transmembrane serine protease 6): Tmprss6<tm1b(EUCOMM)Wtsi>/Tmprss6<tm1b(EUCOMM)Wtsi>
- Ccr1l1 (C-C motif chemokine receptor 1 like 1): Ccr1l1<em2Semp>/Ccr1l1<em2Semp> PMID:33548230
- Ppp3cb (protein phosphatase 3, catalytic subunit, beta isoform): Ppp3cb<em1(IMPC)Ccpcz>/Ppp3cb<em1(IMPC)Ccpcz>
- Gpatch4 (G patch domain containing 4): Gpatch4<em1(IMPC)Ccpcz>/Gpatch4<em1(IMPC)Ccpcz>
- Stx4a (syntaxin 4A (placental)): Stx4a<tm1.2Radac>/Stx4a<+> PMID:30563839
- Pank2 (pantothenate kinase 2): Pank2<em1(IMPC)Ccpcz>/Pank2<em1(IMPC)Ccpcz>
- Pax5 (paired box 5): Pax5<tm1b(EUCOMM)Wtsi>/Pax5<+>

Identifier: MP:0005387
Parent terms: is a mammalian phenotype
Child terms with annotated genes: abnormal immune system morphology (3649); abnormal immune system physiology (2587)
